choroidal neovascularization
Mus musculus, Mouse Genome Informatics, Mammalian Phenotype annotations of single-gene genotypes

new, abnormal, vessel development of the thin, highly vascularized membrane covering most of the posterior of the eye between the retina and the sclera

Identifier: MP:0005546
Parent terms: is a pathological neovascularization; is a abnormal choroid vasculature morphology
Child terms with annotated genes: decreased susceptibility to induced choroidal neovascularization (11); increased susceptibility to induced choroid neovascularization (1)

Genes whose perturbation gives this phenotype (9):
- Ap1g1 (adaptor protein complex AP-1, gamma 1 subunit): Ap1g1<fgt>/Ap1g1<fgt> PMID:27090238
- Ccl2 (C-C motif chemokine ligand 2): Ccl2<tm1Rol>/Ccl2<tm1Rol> PMID:14566334
- Ccr2 (C-C motif chemokine receptor 2): Ccr2<tm1Mae>/Ccr2<tm1Mae> PMID:14566334
- Cd44 (CD44 antigen): Cd44<tm1Hbg>/Cd44<tm1Hbg> PMID:19339747
- Cd59a (CD59a antigen): Cd59a<tm1Bpm>/Cd59a<tm1Bpm> PMID:17237428
- Cx3cr1 (C-X3-C motif chemokine receptor 1): Cx3cr1<tm1Litt>/Cx3cr1<tm1Litt> PMID:17909628; Cx3cr1<tm1Zm>/Cx3cr1<tm1Zm> PMID:17909628
- Gt(ROSA)26Sor (gene trap ROSA 26, Philippe Soriano): Gt(ROSA)26Sor<tm7.1(CAG-EGFP/RNAi:Tyr)Maoh>/Gt(ROSA)26Sor<+> PMID:20880997
- rnv8: rnv8/rnv8
- Vldlr (very low density lipoprotein receptor): Vldlr<tm1Her>/Vldlr<tm1Her> PMID:12972764; Vldlr<tm1Her>/Vldlr<tm1Her> PMID:18172119

Further genes annotated to more specific terms (12):
- Il10 (interleukin 10)
- Nos1 (nitric oxide synthase 1, neuronal)
- Cd46 (CD46 antigen, complement regulatory protein)
- Cd1 (CD1 antigen complex)
- Plg (plasminogen)
- Itgb2 (integrin beta 2)
- Plau (plasminogen activator, urokinase)
- Plat (plasminogen activator, tissue)
- Tcra-J (T cell receptor alpha, joining region)
- Icam1 (intercellular adhesion molecule 1)
- Nos2 (nitric oxide synthase 2, inducible)
- Adam15 (ADAM metallopeptidase domain 15)
